# SIN3A_SK-N-SH_hg19_1 (part 1 of 2)

Organism: Homo sapiens
Source: Harmonizome dataset ENCODE Transcription Factor Binding Site Profiles
Set type: transcription factor binding site profile
Association: gene-transcription factor binding site profile associations by binding of transcription factor near transcription start site of gene in cell line
Measurement: transcription factor DNA-binding by ChIP-seq

Genes (4397):
AAAS, AAGAB, AAMDC, AARS1, AARS2, AARSD1, AASDH, AATF, ABCA1, ABCA15P, ABCA17P, ABCA3, ABCA5, ABCB10, ABCB6, ABCB7, ABCB8, ABCD4, ABCE1, ABCF2, ABHD10, ABHD11, ABHD18, ABHD5, ABHD6,
ABI1, ABITRAM, ABT1, ACACA, ACADM, ACADSB, ACAP2, ACAT1, ACBD3, ACD, ACOT7, ACOT8, ACOX1, ACP2, ACTA2, ACTB, ACTG1, ACTL6A, ACTN1, ACTN3, ACTR2, ACTR3, ACTR6, ACVR2B, ACY1,
ADAM17, ADAM22, ADAMTS1, ADAMTS3, ADAMTS4, ADAMTS6, ADAMTSL1, ADAT2, ADGRF3, ADH5, ADI1, ADISSP, ADNP, ADPGK, ADPRS, ADRM1, ADSS2, AEN, AFF4, AFG2A, AFG3L1P, AFMID, AGA, AGBL3, AGFG1,
AGFG2, AGK, AGPAT1, AGPS, AHCTF1, AHSA1, AIDA, AIMP2, AIRIM, AJM1, AJUBA, AK1, AK3, AKAP1, AKAP11, AKAP5, AKAP8L, AKAP9, AKIRIN2, AKR1B1, ALAD, ALCAM, ALDH16A1, ALDH1B1, ALDOA,
ALG1, ALG10, ALG3, ALKBH2, ALKBH4, ALKBH6, ALKBH8, ALS2, ALYREF, AMD1, AMDHD2, AMOTL2, AMPD2, ANAPC10, ANAPC11, ANAPC13, ANAPC4, ANAPC5, ANAPC7, ANGEL1, ANGPTL5, ANK2, ANKFY1, ANKHD1, ANKHD1-EIF4EBP3,
ANKIB1, ANKMY2, ANKRA2, ANKRD13B, ANKRD13C, ANKRD13C-DT, ANKRD17, ANKRD18A, ANKRD24, ANKRD30BL, ANKRD37, ANKRD40, ANKRD42, ANKRD49, ANKS1A, ANKS3, ANKZF1, ANLN, ANO8, ANP32E, ANTKMT, ANTXR2, AP1B1, AP1S2, AP2B1,
AP2M1, AP3B1, AP3D1, AP3M2, AP3S1, AP3S2, AP4B1, AP4E1, AP4M1, AP4S1, AP5S1, AP5Z1, APAF1, APEX1, APH1A, API5, APLP1, APOM, APRT, APTX, AQR, ARB2A, AREL1, ARF3, ARF4,
ARF5, ARFGAP2, ARFGEF1, ARHGAP1, ARHGAP11A, ARHGAP11B, ARHGAP22, ARHGDIB, ARHGEF1, ARHGEF12, ARHGEF17, ARHGEF18, ARID3B, ARID4B, ARID5A, ARIH2, ARIH2OS, ARK2N, ARL1, ARL13B, ARL14EP, ARL15, ARL16, ARL3, ARL6IP1,
ARL6IP6, ARMC1, ARMC10, ARMC2, ARMC5, ARMC6, ARMC7, ARMH1, ARMH3, ARPC1A, ARPC3, ARPC4, ARPC4-TTLL3, ARRDC3, ARRDC4, ARSJ, ASB1, ASB16-AS1, ASB3, ASB8, ASCC3, ASF1B, ASH1L, ASH2L, ASL,
ASNS, ASNSD1, ASPHD1, ASPM, ASPSCR1, ASXL1, ATAD2, ATAD2B, ATAD5, ATF2, ATF6, ATF7, ATG101, ATG12, ATG14, ATG16L1, ATG16L2, ATG2B, ATG3, ATG4A, ATG7, ATG9A, ATIC, ATM, ATOSA,
ATOSB, ATP1A1-AS1, ATP2B4, ATP5F1E, ATP5MC1, ATP5MC2, ATP5MF, ATP5MF-PTCD1, ATP5MG, ATP5MJ, ATP5MK, ATP5PB, ATP5PF, ATP6V0A1, ATP6V0D1, ATP6V0E1, ATP6V1B2, ATP6V1C1, ATP6V1D, ATP6V1F, ATP6V1G1, ATP6V1G2, ATP6V1H, ATP8B1, ATP8B2,
ATPAF2, ATR, ATRAID, ATRIP, ATRN, ATXN7L1, AUNIP, AUP1, AURKA, AURKAIP1, AURKB, AVL9, AXDND1, AXL, AZIN1, AZIN2, B2M, B3GALNT2, B3GALT4, B3GAT3, B4GALT2, B4GALT3, BABAM2, BACE1, BAG5,
BANF1, BANP, BAZ1A, BAZ1B, BAZ2A, BAZ2B, BBOF1, BBS1, BBS5, BBX, BCAS3, BCDIN3D, BCKDHA, BCKDHB, BCL2L1, BCL2L12, BCL2L2, BCL2L2-PABPN1, BCL7A, BCL7B, BCL9, BCLAF1, BCS1L, BDNF-AS, BDP1,
BEND6, BET1, BET1L, BFAR, BICD1, BICD2, BICDL3P, BID, BIN1, BIN3, BIRC5, BIRC6, BKGD, BLCAP, BLM, BLOC1S1, BLOC1S1-RDH5, BLOC1S2, BLOC1S3, BLOC1S6, BMF, BMPR2, BMS1P4, BNIP1, BNIP3L,
BOD1, BOLA2, BOLA2B, BOLA3, BOLA3-DT, BOP1, BORCS5, BORCS8, BORCS8-MEF2B, BPTF, BRCA1, BRCA2, BRD10, BRD8, BRD9, BRIP1, BRIX1, BRK1, BRMS1, BRMS1L, BROX, BTBD10, BTBD8, BTG1, BTG2,
BTN3A1, BUB1, BUB1B, BUD23, BUD31, BYSL, BZW1, BZW2, C11orf24, C11ORF48, C11orf68, C12orf57, C12orf60, C12orf75, C15orf40, C16orf46, C18ORF21, C18orf32, C18orf54, C19orf25, C19orf48P, C19orf53, C1GALT1, C1orf50, C1orf52,
C21orf58, C2CD5, C2orf69, C2orf76, C3orf18, C3orf38, C4orf33, C4orf46, C5orf15, C5orf24, C5orf34, C6orf120, C6orf52, C6orf89, C7orf57, C8orf44, C8orf44-SGK3, C9orf40, C9orf43, C9orf72, C9orf78, CACTIN, CACUL1, CAD, CAGE1,
CALCOCO1, CALD1, CALM2, CALM3, CALR, CAMK2D, CAMKMT, CAMSAP2, CAMTA2, CAND1, CANX, CAPN1, CAPNS1, CARF, CARS1, CASC2, CASC3, CASD1, CASKIN2, CASP8AP2, CASP9, CASTOR3P, CATSPERD, CATSPERG, CAVIN1,
CBLL1, CBX3, CCAR2, CCDC107, CCDC117, CCDC12, CCDC121, CCDC122, CCDC13, CCDC137, CCDC14, CCDC142, CCDC146, CCDC148, CCDC15, CCDC150, CCDC157, CCDC159, CCDC163, CCDC18, CCDC186, CCDC191, CCDC24, CCDC25, CCDC40,
CCDC47, CCDC50, CCDC57, CCDC71, CCDC74B, CCDC77, CCDC78, CCDC80, CCDC82, CCDC85A, CCDC85B, CCDC86, CCDC88A, CCDC89, CCDC90B, CCM2, CCN1, CCN2, CCNA2, CCNB1, CCNB2, CCNC, CCND1, CCNDBP1, CCNE2,
CCNG2, CCNT1, CCP110, CCSAP, CCT6A, CCT7, CCT8, CCZ1, CCZ1B, CD164, CD320, CD59, CD63, CD68, CDADC1, CDC123, CDC14A, CDC20, CDC25A, CDC25B, CDC25C, CDC26, CDC27, CDC34, CDC37,
CDC40, CDC42BPB, CDC42EP1, CDC42EP3, CDC42EP4, CDC42EP5, CDC42SE1, CDC45, CDC5L, CDC6, CDC73, CDCA2, CDCA3, CDCA5, CDCA8, CDH24, CDIN1, CDIP1, CDK1, CDK10, CDK11A, CDK11B, CDK12, CDK4, CDK5RAP1,
CDK5RAP2, CDK6, CDK7, CDK9, CDKN2A, CDKN2B-AS1, CDKN2C, CDKN2D, CDR2, CEBPB, CEBPZ, CELF6, CELSR3, CEMIP, CEMP1, CENATAC, CENPA, CENPBD1P, CENPE, CENPF, CENPH, CENPK, CENPL, CENPM, CENPN,
CENPO, CENPP, CENPQ, CENPS, CENPS-CORT, CENPU, CENPW, CEP126, CEP135, CEP152, CEP162, CEP164, CEP170, CEP290, CEP295, CEP41, CEP43, CEP55, CEP57, CEP57L1, CEP63, CEP72, CEP76, CEP95, CES2,
CES3, CFAP119, CFAP144, CFAP184, CFAP20, CFAP206, CFAP210, CFAP263, CFAP298, CFAP299, CFAP418, CFAP43, CFAP46, CFAP52, CFAP57, CFAP61, CFAP65, CFAP69, CFAP70, CFL1, CGGBP1, CGRRF1, CHAF1A, CHCHD1, CHCHD2,
CHCHD6, CHD3, CHD8, CHD9, CHEK1, CHFR, CHGB, CHMP1A, CHMP1B, CHMP2A, CHMP4B, CHPF, CHPF2, CHRAC1, CHSY1, CHTOP, CHURC1, CHURC1-FNTB, CIAO1, CIAO2A, CIAO2B, CIAPIN1, CIB1, CIDECP1, CINP,
CIP2A, CIPC, CIRSR, CISD1, CISD2, CIT, CITED2, CKAP2, CKAP2L, CKS1B, CKS2, CLASP1, CLASP2, CLCN6, CLCN7, CLDN12, CLEC11A, CLK1, CLK4, CLN6, CLOCK, CLPB, CLPTM1, CLPX, CLSPN,
CLTC, CLU, CLUH, CMC2, CMSS1, CNBP, CNIH3, CNOT1, CNOT11, CNOT4, CNOT6L, CNOT8, CNOT9, CNPPD1, CNPY2, CNPY3, CNST, CNTD1, CNTNAP2, COA3, COA6, COA8, COASY, COG3, COG5,
COG7, COG8, COL1A1, COMMD2, COMMD4, COMMD5, COMMD9, COPA, COPB2, COPE, COPG1, COPRS, COPS2, COPS4, COPS5, COPS6, COPS7B, COPS8, COPZ1, COQ2, COQ4, COQ5, COQ6, COQ7, COQ8A,
COQ8B, COQ9, COX10, COX11, COX14, COX15, COX16, COX18, COX19, COX20, COX4I1, COX7A2L, COX7B, COX8A, CPAP, CPD, CPEB3, CPEB4, CPED1, CPLANE2, CPLX2, CPNE1, CPNE9, CPOX, CPPED1,
CPSF3, CR1L, CRCP, CREB3, CREB3L1, CREB3L2, CREB3L4, CREBBP, CREBL2, CREBRF, CRELD1, CRIP2, CRKL, CRLS1, CRNDE, CRY2, CRYBG1, CRYZ, CS, CSDE1, CSE1L, CSKMT, CSNK1G1, CSNK1G2, CSPP1,
CSTF1, CSTPP1, CT62, CTC1, CTDSP2, CTDSPL2, CTHRC1, CTNNAL1, CTNNB1, CTNS, CTR9, CTSA, CTSC, CTSF, CTSV, CTU1, CTU2, CUL3, CUL4A, CUL7, CUL9, CUTC, CWC25, CWC27, CWF19L2,
CYB561D1, CYB561D2, CYB5B, CYB5D1, CYB5D2, CYB5R4, CYB5R5, CYC1, CYCS, CYFIP1, CYREN, CYRIB, CYSRT1, CYTOR, CZIB, DAAM1, DAB2, DAGLB, DALRD3, DANCR, DAP3, DAPK3, DARS1, DARS2, DBF4,
DBF4B, DBI, DBNL, DBR1, DCAF10, DCAF13, DCAF16, DCAF4, DCAF5, DCAF6, DCAF7, DCDC1, DCK, DCLK2, DCLRE1B, DCLRE1C, DCP1A, DCPH1, DCPS, DCTN3, DCTN5, DCTN6, DCTPP1, DCUN1D3, DCXR,
DDA1, DDAH2, DDB1, DDB2, DDIAS, DDIT3, DDIT4, DDX1, DDX11, DDX12P, DDX19A, DDX20, DDX21, DDX28, DDX39A, DDX41, DDX42, DDX46, DDX49, DDX5, DDX50, DDX51, DDX54, DDX55, DDX56,
DDX6, DEDD2, DELE1, DENND4B, DENR, DEPDC1, DEPDC1B, DGAT1, DHCR7, DHDDS, DHFR2, DHODH, DHPS, DHRS1, DHRS12, DHRS13, DHTKD1, DHX33, DHX37, DHX40, DHX57, DHX8, DIABLO, DIAPH1, DIAPH3,
DIDO1, DIP2A, DIS3, DISC1, DISP2, DKC1, DKK1, DKK2, DLAT, DLD, DLEU1, DLEU2, DLGAP5, DMTF1, DMXL1, DNA2, DNAAF1, DNAAF10, DNAAF11, DNAAF2, DNAAF4-CCPG1, DNAAF8, DNAH7, DNAI1, DNAI4,
DNAI7, DNAJB1, DNAJB12, DNAJB2, DNAJB5, DNAJB9, DNAJC14, DNAJC16, DNAJC2, DNAJC24, DNAJC25, DNAJC25-GNG10, DNAJC27, DNAJC27-AS1, DNAJC3, DNAJC30, DNAJC4, DNAJC9, DNAJC9-AS1, DNAL1, DNLZ, DNM1L, DNM1P41, DNMT1, DNMT3A,
DNTTIP1, DOCK4, DOLPP1, DOP1A, DPAGT1, DPCD, DPH1, DPH7, DPP3, DPP8, DPP9, DPY19L2P2, DPY19L2P3, DPY19L3, DPY19L4, DPY30, DPYD, DPYSL3, DR1, DRAP1, DRC2, DRC3, DRC4, DRC9, DSCC1,
DSN1, DSTN, DTD2, DTL, DTWD1, DTX2, DTX3L, DTYMK, DUS2, DUS3L, DUS4L, DUSP1, DUSP10, DUSP5, DUSP5P1, DUSP6, DUT, DVL2, DXO, DYNC1I2, DYNC2H1, DYNC2I1, DYNC2LI1, DYNLT2, DYNLT2B,
DYRK2, DZIP3, E2F1, E2F2, E2F3, E2F4, E2F7, E2F8, E4F1, EAPP, EARS2, EBNA1BP2, ECD, ECE2, ECHS1, ECSIT, EDA2R, EDC3, EDC4, EEA1, EED, EEF1A1, EEF1AKMT3, EEF1B2, EEF1D,
EEF1E1, EEF1E1-BLOC1S5, EEF2, EEF2K, EFCAB10, EFCAB11, EFCAB7, EFEMP1, EFHC1, EFL1, EGR1, EHD1, EHD3, EID2, EIF1, EIF1AD, EIF1B, EIF2AK1, EIF2B1, EIF2B3, EIF2B4, EIF2B5, EIF2D, EIF2S1, EIF3B,
EIF3C, EIF3CL, EIF3D, EIF3I, EIF3J, EIF4A1, EIF4A2, EIF4A3, EIF4E, EIF4EBP1, EIF4EBP2, EIF4EBP3, EIF5, EIF5A, EIF5B, EIF6, EIPR1, ELAC2, ELK3, ELMOD3, ELP1, ELP2, ELP3, EMC1, EMC3,
EMC4, EMC6, EMC7, EMC8, EMC9, EME1, EME2, EMG1, EMILIN1, EML6, EMSY, ENDOD1, ENDOG, ENDOV, ENO1, ENO1-AS1, ENOPH1, ENOX1, ENTPD3-AS1, ENTPD5, ENTPD7, ENTR1, ENTREP3, ENY2, EP400P1,
EPC1, EPCIP-AS1, EPHA10, EPM2AIP1, EPN1, EPRS1, EPS15L1, ERCC5, ERCC6L, ERCC6L2, ERCC6L2-AS1, ERCC8, ERG28, ERGIC2, ERH, ERI1, ERI2, ERICH1, ERLEC1, ERLIN1, ERLIN2, ERMARD, ERP29, ERV3-1, ERVK13-1,
ESCO2, ESF1, ESPL1, ESRRA, ESYT1, ETF1, ETFB, ETFDH, ETFRF1, ETV1, ETV6, EWSR1, EXD2, EXO1, EXO5, EXOC1, EXOC3L1, EXOC7, EXOSC3, EXOSC5, EXOSC6, EXTL2, EYA3, EZH2, F2R,
FADS1, FAF1, FAHD1, FAM114A2, FAM117B, FAM120B, FAM133B, FAM135A, FAM149B1, FAM161A, FAM161B, FAM162A, FAM174A, FAM184A, FAM185A, FAM201A, FAM216A, FAM219A, FAM220A, FAM221A, FAM222A, FAM227B, FAM241A, FAM24B, FAM24B-CUZD1,
FAM3C, FAM43A, FAM53C, FAM76B, FAM86C2P, FAN1, FANCB, FANCD2, FANCG, FANCI, FANCM, FANK1, FARS2, FARSB, FAS, FAS-AS1, FASN, FASTK, FASTKD2, FASTKD3, FASTKD4, FAT4, FBF1, FBN1, FBXL13,
FBXL15, FBXL20, FBXL3, FBXL9P, FBXO11, FBXO15, FBXO17, FBXO22, FBXO24, FBXO3, FBXO32, FBXO36, FBXO43, FBXO46, FBXO5, FBXO9, FBXW7, FBXW8, FBXW9, FCF1, FCHO2, FDFT1, FDPS, FDX2, FEM1C,
FERRY3, FEZ2, FGF5, FIBP, FIGN, FIGNL1, FIRRM, FIS1, FITM2, FKBP14, FKBP15, FKBP2, FKBP3, FKBPL, FLAD1, FLJ13224, FLJ36000, FLJ42351, FLYWCH1, FMC1, FN3KRP, FNBP1L, FNTA, FOS, FOSB,
FOSL2, FOXJ1, FOXJ3, FOXN2, FOXO3, FOXP4, FPGS, FPGT, FPGT-TNNI3K, FRAT1, FRAT2, FRG1, FRG1BP, FRMD6-AS1, FRYL, FSAF1, FSCN1, FSIP1, FTL, FTO, FTSJ3, FTX, FUBP1, FUS, FUZ,
FYN, FZD1, G2E3, G6PC3, GABARAP, GABPA, GABPB1, GABPB1-IT1, GADD45A, GADD45B, GAK, GALE, GALK2, GALNS, GALNT4, GANAB, GANC, GAPDH, GAR1, GARS1, GAS5, GATA3, GATAD2A, GATB, GATC,
GATD3, GBA1, GBA1LP, GBF1, GCC1, GCDH, GCLC, GCN1, GDAP2, GDE1, GDF11, GDF9, GDPGP1, GEMIN6, GEN1, GET3, GET4, GFM1, GFM2, GFOD1, GFOD3P, GGA1, GGA3, GGCT, GGCX,
GGH, GGNBP2, GGPS1, GID4, GID8, GIN1, GINM1, GINS1, GINS4, GIT1, GLB1L, GLCE, GLIS2, GLMP, GLOD4, GLRX2, GLRX3, GLS, GLT8D1, GLUD1, GLUL, GMCL1, GMEB2, GMFB, GMIP,
GMPPA, GNA13, GNAI1, GNAI2, GNAI3, GNB1L, GNB2, GNG12, GNL3, GNL3L, GNPAT, GNPTG, GNRHR2, GNS, GOLGA7, GOLIM4, GOLM2, GOLT1B, GON7, GORASP2, GOSR2, GOT2, GPAA1, GPALPP1, GPAM,
GPATCH1, GPATCH11, GPATCH3, GPATCH4, GPBP1, GPHN, GPN1, GPN2, GPN3, GPR137C, GPR176, GPR19, GPS2, GPX1, GPX4, GRAMD1A, GRB2, GRK4, GRM2, GRN, GRPEL1, GRWD1, GSK3A, GSK3B, GSPT1,
GSR, GSTCD, GSTK1, GSTP1, GSTZ1, GTF2A1, GTF2B, GTF2F1, GTF2H1, GTF2H2, GTF2H2B, GTF2H2C, GTF2H2C_2, GTF2H3, GTF2I, GTF2IRD2, GTF2IRD2B, GTF3C2, GTF3C3, GTPBP10, GTPBP2, GTPBP3, GTPBP4, GTSE1, GTSE1-DT,
GUCD1, GUCY1A2, GUSB, GUSBP1, GUSBP11, GUSBP15, GUSBP2, GUSBP3, GUSBP4, GYS1, H1-10, H1-10-AS1, H1-2, H1-3, H1-4, H1-5, H2AC11, H2AC12, H2AC13, H2AC14, H2AC15, H2AC16, H2AC17, H2AC18, H2AC19,
H2AC20, H2AC21, H2AC25, H2AC4, H2AC6, H2AC8, H2AX, H2AZ1, H2AZ2, H2BC10, H2BC11, H2BC12, H2BC14, H2BC15, H2BC17, H2BC18, H2BC20P, H2BC21, H2BC26, H2BC3, H2BC4, H2BC5, H2BC8, H2BC9, H2BP1,
H3-3B, H3C1, H3C10, H3C11, H3C13, H3C14, H3C15, H3C2, H3C3, H3C6, H3C7, H3C8, H4C1, H4C11, H4C12, H4C13, H4C14, H4C15, H4C16, H4C2, H4C3, H4C4, H4C5, H4C8, H4C9,
HADH, HADHA, HADHB, HAGH, HAGHL, HARS1, HARS2, HASPIN, HAT1, HAUS2, HAUS3, HAUS5, HAUS6, HAUS8, HBP1, HCCS, HCFC1R1, HCFC2, HCG18, HCN3, HDGF, HDIP1, HEATR1, HEATR5A, HEATR5B,
HEATR6, HECA, HECTD3, HELLS, HELQ, HELZ, HEMK1, HERC1, HERC3, HERC4, HERPUD1, HERPUD2, HES1, HES3, HEXA, HEXA-AS1, HEXIM1, HGS, HIBADH, HIBCH, HIF1A, HIF1AN, HIGD2A, HILPDA, HINT3,
HIP1, HIPK1, HIPK3, HIRA, HIRIP3, HIVEP1, HJURP, HMBS, HMGA2, HMGB1, HMGB2, HMGCR, HMGN2, HMGXB4, HMMR, HNRNPA0, HNRNPA2B1, HNRNPAB, HNRNPD, HNRNPDL, HNRNPF, HNRNPH1, HNRNPH3, HNRNPK, HNRNPL,
HNRNPLL, HNRNPU, HNRNPUL2, HNRNPUL2-BSCL2, HPCA, HPD, HPS5, HRH1, HROB, HSBP1, HSDL1, HSDL2, HSF1, HSF2BP, HSP90AB1, HSPA1L, HSPA4, HSPA5, HSPA8, HSPA9, HSPB6, HSPBAP1, HSPD1, HSPE1, HSPE1-MOB4,
HSPH1, HTR5A, HTRA2, HUS1, HYCC2, HYDIN, HYOU1, HYPK, IARS1, ICE1, ID1, ID2, ID3, IDH3G, IDI1, IER2, IER5, IER5L, IFRD2, IFT122, IFT172, IFT38, IFT46, IFT54, IFT56,
IFT74, IFT80, IGF2BP3, IGFLR1, IGHMBP2, IK, IKBIP, IKZF5, IL6R, ILF2, ILK, IMP3, IMP4, IMPDH1, INCENP, ING1, ING2, ING3, ING5, INIP, INKA1, INKA2, INO80, INO80C, INO80D,
INO80E, INPP5B, INPP5K, INSIG1, INSM2, INSR, INTS1, INTS12, INTS14, INTS15, INTS4, INTS5, INTS7, IPMK, IPO11, IPO13, IPO4, IPO7, IQCH, IQCK, IQGAP3, IQSEC3, IQUB, IRAG1-AS1, IRAK4,
IREB2, IRF2, IRF2BP2, IRF2BPL, IRF3, IRF9, IRGQ, IRS2, IRX5, ISG20, ISL1, ISL2, IST1, ISY1, ISY1-RAB43, ITFG2, ITGA3, ITGAV, ITGB1BP1, ITGB3BP, ITGB8, ITPA, ITPKC, ITPR1, ITSN2,
IVNS1ABP, JADE1, JADE2, JAK2, JKAMP, JMJD4, JMJD6, JMY, JPT1, JRK, JRKL, JUN, JUNB, KARS1, KAT2B, KAT6A, KATNA1, KAZALD1, KBTBD4, KBTBD6, KCNAB2, KCNB1, KCNH6, KCNJ2, KCTD11,
KCTD5, KCTD7, KCTD9, KDM1A, KDM2A, KDM5A, KDM5B, KDM5C, KDM6A, KDM6B, KHDC4, KHK, KIAA0232, KIAA0586, KIAA0753, KIAA0825, KIAA1143, KIAA1191, KIAA1586, KIAA2013, KICS2, KIDINS220, KIF11, KIF14, KIF15,
KIF18A, KIF18B, KIF1B, KIF20A, KIF20B, KIF22, KIF23, KIF24, KIF2A, KIF2C, KIF3B, KIF3C, KIF4A, KIF5B, KIF9, KIFC2, KITLG, KLC2, KLC4, KLF10, KLF16, KLF5, KLF7, KLF9, KLHDC10,
KLHDC3, KLHDC4, KLHL11, KLHL12, KLHL18, KLHL20, KLHL21, KLHL22, KLHL24, KLHL28, KLHL7, KLLN, KMT2A, KMT2E, KMT5A, KMT5B, KNL1, KNOP1, KNSTRN, KNTC1, KPNA1, KPNA2, KPNA6, KPNB1, KRIT1,
KRTCAP2, KTI12, KYAT1, L3HYPDH, LACC1, LACTB, LACTB2, LAMB2, LAMC1, LAMP1, LAMTOR2, LAMTOR3, LAMTOR5, LAP3, LAPTM4A, LARP4, LARP7, LARS1, LARS2, LASP1, LCOR, LCORL, LDAH, LDB2, LDHA,
LDLRAD3, LENG1, LETM2, LETMD1, LGALS1, LGALS8-AS1, LIG1, LIG3, LIN54, LIN7C, LIN9, LINC00240, LINC00265, LINC00273, LINC00471, LINC00475, LINC01465, LINC01547, LINC02381, LINC03042, LIPT1, LIPT2, LLPH, LMBR1, LMBRD2,
LMLN, LMNA, LMNB1, LMTK2, LNP1, LNPEP, LNPK, LOC100128164, LOC100130451, LOC100130691, LOC100130950, LOC100131564, LOC100132352, LOC100132356, LOC100133091, LOC100133315, LOC100287015, LOC100287042, LOC100289361, LOC100289511, LOC100289561, LOC100294362, LOC100506083, LOC100506469, LOC100506713,
LOC100507053, LOC100507250, LOC100507373, LOC100507564, LOC100507634, LOC100630918, LOC100630923, LOC152225, LOC154761, LOC256880, LOC283922, LOC284023, LOC284080, LOC286059, LOC339874, LOC389247, LOC389906, LOC399815, LOC401052, LOC440600, LOC642236, LOC642846, LOC643339, LOC645166, LOC645513,
LOC646762, LOC648691, LOC652276, LOC728175, LOC728392, LOC728554, LOC81691, LOC91450, LOC93622, LOH12CR2, LONP1, LONP2, LPIN1, LPXN, LRCH4, LRGUK, LRR1, LRRC27, LRRC28, LRRC37A3, LRRC40, LRRC41, LRRC45, LRRC46, LRRC47,
LRRC49, LRRC57, LRRC59, LRRC8A, LRRFIP2, LRRIQ1, LRRIQ3, LRSAM1, LRWD1, LSG1, LSM10, LSM11, LSM3, LSM5, LSM7, LSS, LTN1, LTO1, LTV1, LUC7L2, LUC7L3, LUZP1, LUZP6, LYAR, LYPLA2,
LYRM1, LYRM2, LYRM4, LYRM7, LYSMD1, LYST, LZIC, LZTFL1, M6PR, MAB21L1, MAB21L2, MACF1, MACO1, MAD1L1, MAD2L1, MAD2L1BP, MAF1, MAGEA2, MAGEA3, MAGEA6, MAGOH, MAK16, MALAT1, MALT1, MAN1B1,
MAN2C1, MANBAL, MANF, MAP1A, MAP1B, MAP2K2, MAP2K3, MAP2K5, MAP3K14, MAP3K3, MAP3K7, MAP7D1, MAPK11, MAPK14, MAPK8IP2, MAPKAPK5, MAPKAPK5-AS1, MAPKBP1, MARCHF4, MARCHF5, MARCHF7, MARCHF8, MARF1, MARS2, MASTL,
MAT2A, MAT2B, MATCAP1, MATCAP2, MATR3, MAU2, MAX, MAZ, MBD1, MBD4, MBD6, MBIP, MBLAC1, MBNL2, MBTD1, MBTPS1, MBTPS2, MCCC1, MCCC2, MCEE, MCL1, MCM10, MCM2, MCM3, MCM3AP,
MCM3AP-AS1, MCM4, MCM5, MCM6, MCM7, MCM8, MCOLN1, MCPH1, MDC1, MDGA1, MDH1, MDH1B, MDH2, MDM2, MDN1, MDP1, MEA1, MECR, MED1, MED10, MED11, MED15, MED20, MED22, MED26,
MED27, MED28, MEIS1, MEIS2, MEMO1, MEPCE, METAP1, METAP1D, METTL1, METTL13, METTL15, METTL16, METTL18, METTL23, METTL2A, METTL3, METTL4, METTL9, MEX3A, MFAP3, MFAP4, MFN1, MFSD1, MFSD11, MFSD8,
MGAT2, MGC72080, MGME1, MGST2, MICAL2, MICOS10, MICOS10-NBL1, MICU1, MIDN, MIER1, MIF4GD, MIGA1, MIGA2, MIIP, MIMS1, MINDY2, MINDY4, MINK1, MIPEP, MIR1181, MIR1236, MIR125B1, MIR1292, MIR130B, MIR132,
MIR1538, MIR1539, MIR17, MIR17HG, MIR181A2HG, MIR18A, MIR1908, MIR191, MIR19A, MIR20A, MIR21, MIR2110, MIR212, MIR22, MIR2277, MIR22HG, MIR2861, MIR301B, MIR3143, MIR3153, MIR3175, MIR3178, MIR3179-1, MIR3179-2, MIR3179-3,
MIR3180-1, MIR3180-2, MIR3180-4, MIR3180-5, MIR3190, MIR3191, MIR3193, MIR3199-2, MIR320A, MIR3610, MIR3648-1, MIR3649, MIR3651, MIR3655, MIR3677, MIR3678, MIR3684, MIR3687-1, MIR378D2, MIR3912, MIR3917, MIR3939, MIR3944, MIR3960, MIR425,
MIR4258, MIR4449, MIR4453, MIR4453HG, MIR4466, MIR4505, MIR450A2, MIR4519, MIR4521, MIR4523, MIR4638, MIR4651, MIR4665, MIR4727, MIR4754, MIR4757, MIR4781, MIR484, MIR542, MIR554, MIR636, MIR663A, MIR663B, MIR7-3, MIR7-3HG,
MIR92B, MIR933, MIRLET7I, MIS18A, MIS18BP1, MITD1, MITF, MIX23, MKI67, MKRN1, MKRN2, MKRN3, MKS1, MLH1, MLLT11, MLST8, MLX, MMAA, MMACHC, MMADHC, MMS19, MMS22L, MMUT, MND1, MNS1
